microRNA set: stress fiber assembly (GO:0043149)
Species: Mus musculus
Database: miEAA, GO Annotations indirect mature

microRNAs (49):
mmu-miR-1958, mmu-miR-380-3p, mmu-miR-345-3p, mmu-miR-1a-3p, mmu-miR-223-3p, mmu-miR-362-5p, mmu-miR-3473c, mmu-miR-155-5p, mmu-miR-412-3p, mmu-miR-31-5p, mmu-miR-15a-5p, mmu-miR-181a-5p, mmu-miR-124-3p, mmu-miR-692, mmu-let-7b-5p, mmu-miR-185-5p, mmu-miR-466b-3p, mmu-miR-497a-5p, mmu-miR-544-5p, mmu-miR-466c-3p, mmu-miR-149-5p, mmu-miR-1983, mmu-miR-494-3p, mmu-miR-129-5p, mmu-miR-224-5p,
mmu-miR-296-3p, mmu-miR-882, mmu-miR-5116, mmu-miR-134-5p, mmu-miR-7b-5p, mmu-miR-150-5p, mmu-miR-125b-1-3p, mmu-miR-758-3p, mmu-miR-3078-5p, mmu-miR-26a-5p, mmu-miR-2183, mmu-miR-29b-3p, mmu-miR-133a-3p, mmu-miR-297a-5p, mmu-miR-1894-5p, mmu-miR-3473a, mmu-miR-463-3p, mmu-miR-326-3p, mmu-miR-466p-3p, mmu-miR-29a-3p, mmu-miR-34b-5p, mmu-miR-703, mmu-miR-136-5p, mmu-miR-330-5p
